Relations of Homo sapiens TMEM126A in MSigDB transcription factor motif sets, through Pathway Commons

TMEM126A has its expression controlled by SRF.